Organism: Drosophila melanogaster
Source: Gene Ontology annotations
Aspect: molecular function
Evidence codes: IBA biological aspect of ancestor; IEA electronic annotation; ISS sequence or structural similarity

Genes annotated directly (3):
- spel1 (spellchecker1): contributes to, IBA | enables, IEA
- Msh6 (Msh6): contributes to, IBA | enables, IEA
- Rad51D (Rad51 recombinase D): enables, ISS

Genes annotated directly: enables, IEA (5):
- Mlh1 (Mlh1)
- Pms2 (Pms2)
- spn-A (spindle A)
- spn-B (spindle B)
- spn-D (spindle D)

GO term: ATP-dependent DNA damage sensor activity
A molecule that recognises toxic DNA structures, and initiates a signaling response, driven by ATP hydrolysis.
Identifier: GO:0140664
Synonyms: ATP-dependent DNA damage sensing activity
Parent terms: is a ATP-dependent activity, acting on DNA; is a DNA damage sensor activity
